# PMC4986275 F4

Organism: Homo sapiens
Source: Enrichr library PFOCR Pathways 2023
Set type: genes read from a pathway figure of a published paper
Resource: https://pfocr.wikipathways.org/

Genes (37):
- CASP1 (caspase 1)
- IFNG (interferon gamma)
- TNFSF13B (TNF superfamily member 13b)
- ACTA2 (actin alpha 2, smooth muscle)
- EGFR (epidermal growth factor receptor)
- CSF2RBP1 (CSF2RB pseudogene 1)
- HLA-DPB1 (major histocompatibility complex, class II, DP beta 1)
- LCP2 (lymphocyte cytosolic protein 2)
- IL10 (interleukin 10)
- PSMB9 (proteasome 20S subunit beta 9)
- CCR5 (C-C motif chemokine receptor 5)
- CCN2 (cellular communication network factor 2)
- PTPRC (protein tyrosine phosphatase receptor type C)
- ID3 (inhibitor of DNA binding 3)
- TLR8 (toll like receptor 8)
- HLA-DOA (major histocompatibility complex, class II, DO alpha)
- CCL5 (C-C motif chemokine ligand 5)
- IL15 (interleukin 15)
- CLEC7A (C-type lectin domain containing 7A)
- TNF (tumor necrosis factor)
- CIITA (class II major histocompatibility complex transactivator)
- TLR3 (toll like receptor 3)
- TIMP1 (TIMP metallopeptidase inhibitor 1)
- IL13 (interleukin 13)
- GNG12 (G protein subunit gamma 12)
- IGFBP4 (insulin like growth factor binding protein 4)
- FN1 (fibronectin 1)
- IL10RA (interleukin 10 receptor subunit alpha)
- TGFB1 (transforming growth factor beta 1)
- STAT3 (signal transducer and activator of transcription 3)
- ESR1 (estrogen receptor 1)
- ID2 (inhibitor of DNA binding 2)
- CD28 (CD28 molecule)
- FAS (Fas cell surface death receptor)
- HLA-DPA1 (major histocompatibility complex, class II, DP alpha 1)
- CSF2RB (colony stimulating factor 2 receptor subunit beta)
- H2-OA

Study: PMC4986275
